Gene-disease associations from all sources, text mining included, DisGeNET
Organism: Homo sapiens

Anomalous atrioventricular excitation: BMPR1A
Anomalous branches of internal carotid artery: PTCH1
Anomalous origin of coronary artery from the pulmonary artery: CCDC65
Anomalous pulmonary vein: FOXF1
Anomalous rib insertion to vertebrae: SNRPB
Anomalous splenoportal venous system: RECQL4
Anomalous tracheal cartilage: FGFR2, SNRPB
Anomalous vascular distribution: YAP1, FBLN7
Anomaly of placenta: FLT1, PLAGL1, CORIN, HYMAI, STOX1
Anoperineal fistula: KDM6A, KMT2D
Anorectal atresia: TBXT, BMP4, GLI2, MKKS
Anorgasmia: PHEX
Anosognosia: APOE, CDR1, CDR2, BRD2, MCIDAS
Anoxia of brain: ITPR1, ITPR2
Anoxia-Ischemia, Brain: HIF1A, IRAK1, NOS2, VEGFA, IRAK4
Anoxia-Ischemia, Cerebral: HIF1A, IRAK1, NOS2, VEGFA, IRAK4
Anoxic Encephalopathy: ITPR1, ITPR2
Anoxic-Ischemic Encephalopathy: HIF1A, IRAK1, NOS2, VEGFA, IRAK4
Antegonial notching of mandible: COL2A1, FLNA, KCNJ2
Antenatal intracerebral hemorrhage: CPT2, NDE1
Antenatal onset: MRPS22
Antepartum hemorrhage: F10
Antepartum hemorrhage affecting fetus or newborn: F10
Anterior Cerebral Circulation Infarction: CYBB, FGF2, GPR17, PLAT, SIRT1
Anterior Circulation Brain Infarction: CYBB, FGF2, GPR17, PLAT, SIRT1
Anterior Diastema of Teeth: STAG1
Anterior Ischemic Optic Neuropathy: IFNA2, ITGB3, MTHFR, VEGFA
Anterior Spinal Artery Syndrome: ARSA
Anterior basal encephalocele: ALX3
Anterior beaking of lower thoracic vertebrae: GUSB
Anterior beaking of lumbar vertebrae: AGA, FUCA1, GLB1, GUSB
Anterior beaking of thoracic vertebrae: FUCA1
Anterior bowing of long bones: HSPG2
Anterior capsule opacification: MAA
Anterior chamber synechiae: NDP, B3GLCT
Anterior clefting of vertebral bodies: CHRNG
Anterior concavity of thoracic vertebrae: FLNA, SH3PXD2B
Anterior cortical cataract: OPA3
Anterior creases of earlobe: BRAF, HNRNPK, TBX1, FOXP1
Anterior encephalocele: VSX1, MTHFD1, MTHFR
